Pelvic_fin
Homo sapiens, Enrichr library Jensen TISSUES

Set type: genes or proteins expressed in a tissue or cell type
Resource: http://tissues.jensenlab.org/

Genes (14):
- TBX3 (T-box transcription factor 3)
- NPHP1 (nephrocystin 1)
- TBX2 (T-box transcription factor 2)
- CDC42EP3 (CDC42 effector protein 3)
- MT-CYB (mitochondrially encoded cytochrome b)
- IQCK (IQ motif containing K)
- MT-CO1 (mitochondrially encoded cytochrome c oxidase I)
- CHRD (chordin)
- WIPF1 (WAS/WASL interacting protein family member 1)
- NPHP4 (nephrocystin 4)
- TBX4 (T-box transcription factor 4)
- HOXD9 (homeobox D9)
- TBX5 (T-box transcription factor 5)
- RFXANK (regulatory factor X associated ankyrin containing protein)
